GO term: MIS12/MIND type complex
Species: Bos taurus
Database: Gene Ontology annotations
Description: A multiprotein kinetochore subcomplex that binds to centromeric chromatin and forms part of the outer kinetochore. It helps to recruit outer kinetochore subunits that will bind to microtubules. In humans, it consists of MIS12, DSN1, NSL1 and PMF1.
Identifier: GO:0000444
Synonyms: MIND complex
Parent terms: is a outer kinetochore
Aspect: cellular component
Evidence codes: IBA biological aspect of ancestor; IEA electronic annotation; ISS sequence or structural similarity

Genes annotated directly (3):
- DSN1 (DSN1 component of MIS12 kinetochore complex): part of, IEA
- MIS12 (MIS12 kinetochore complex component): part of, ISS; IBA; IEA
- PMF1 (polyamine modulated factor 1): part of, IEA; ISS; IBA
